# regulation of cellular localization (GO:0060341)

Organism: Danio rerio
Source: FishEnrichr library GO Biological Process GeneRIF
Set type: genes linked to the term through PubMed papers that mention both

Genes (11):
cry1b, cyp19a1a, opn4a, nr3c1, opn4.1, per1b, nkd1, tnpo2a, gli, net1, 192346
